Epithelial cell, Cornea
Homo sapiens, CellMarker 2.0

Cell Ontology: CL:0000066
Papers: Cultivation of corneal epithelial cell sheets on canine amniotic membrane. Veterinary ophthalmology 2012 (PMID 23067315)
Tissue: Cornea
Condition: normal

Marker genes (1):
- Keratin-3: experiment (PMID 23067315)
